rhombomere roof plate
Mus musculus, Alliance of Genome Resources curated wild-type expression

Identifier: EMAPA:32824
Parent terms: is a hindbrain roof plate; part of rhombomere
Child terms with annotated genes: rhombomere 1 roof plate (8); rhombomere 3 roof plate (1); rhombomere 5 roof plate (2)
Aspect: anatomical structure

Genes expressed here (1):
- Enpp2 (ectonucleotide pyrophosphatase/phosphodiesterase 2): (TS17, RNA in situ) PMID:17366625

Further genes annotated to more specific terms (9):
- Crabp1 (cellular retinoic acid binding protein I)
- Tubb3 (tubulin, beta 3 class III)
- Pcp4l1 (Purkinje cell protein 4-like 1)
- Fgf15 (fibroblast growth factor 15)
- Msx2 (msh homeobox 2)
- Dscam (DS cell adhesion molecule)
- En2 (engrailed 2)
- Pax2 (paired box 2)
- Erbb4 (erb-b2 receptor tyrosine kinase 4)
